Aggressive reaction
Homo sapiens, DisGeNET, all sources

UMLS: C1457883
Class: Mental or Behavioral Dysfunction

Score below 0.1, mostly text-mined (10):
CALCR, CAST, NR3C1, HLA-DRB1, MAPK3, TIMP1, TIMP2, NSD2, SMUG1, MIR217
